Curated Gene Ontology annotations of one organism
Evidence codes: EXP inferred from experiment; IPI physical interaction; ISS sequence or structural similarity

RNA-templated viral transcription (biological process, GO:0039696)
- L (RNA-directed RNA polymerase L): involved in, ISS
- N (Nucleoprotein): involved in, ISS

negative stranded viral RNA replication (biological process, GO:0039689)
- L: involved in, ISS
- N: involved in, ISS

host cell Golgi membrane (cellular component, GO:0044178)
- GPC (Pre-glycoprotein polyprotein GP complex): located in, EXP PMID:16698999

host cell endoplasmic reticulum membrane (cellular component, GO:0044167)
- GPC: located in, EXP PMID:16698999

host cell plasma membrane (cellular component, GO:0020002)
- GPC: located in, EXP PMID:16698999

protein binding (molecular function, GO:0005515)
- Z (RING finger protein Z): enables, IPI with UniProtKB:O95786 PMID:20007272

Organism: Mammarenavirus juninense
